Organism: Mus musculus
Source: Mouse Genome Informatics, Mammalian Phenotype annotations of single-gene genotypes

Genes whose perturbation gives this phenotype (38):
- Abcg1 (ATP binding cassette subfamily G member 1): Abcg1<tm1Dgen>/Abcg1<tm1Dgen> PMID:18322240
- Adamts18 (ADAM metallopeptidase with thrombospondin type 1 motif 18): Adamts18<tm1.1Wzha>/Adamts18<tm1.1Wzha> PMID:28145888
- Ap3b1 (adaptor-related protein complex 3, beta 1 subunit): Ap3b1<pe>/Ap3b1<pe> PMID:10193444
- Cby1 (chibby family member 1, beta catenin antagonist): Cby1<tm1Ktkm>/Cby1<tm1Ktkm> PMID:21049041
- Cebpg (CCAAT/enhancer binding protein gamma): Cebpg<tm1Aki>/Cebpg<tm1Aki> PMID:10587348
- Ctsa (cathepsin A): Ctsa<tm1.1Avps>/Ctsa<tm1.1Avps> PMID:18391110
- Efemp2 (epidermal growth factor-containing fibulin-like extracellular matrix protein 2): Efemp2<tm1.1Chu>/Efemp2<tm1.1Chu> PMID:26178373
- Eln (elastin): Eln<tm1Dyl>/Eln<tm1Dyl> PMID:10970822
- Errfi1 (ERBB receptor feedback inhibitor 1): Errfi1<tm1.1Jwj>/Errfi1<tm1.1Jwj> PMID:19710174
- Fbln1 (fibulin 1): Fbln1<tm1Tmpl>/Fbln1<tm1Tmpl> PMID:11564885
- Fbn1 (fibrillin 1): Fbn1<tm1Rmz>/Fbn1<tm1Rmz> PMID:12598898; Fbn1<tm2Rmz>/Fbn1<tm2Rmz> PMID:12598898; Fbn1<Tsk>/Fbn1<+> PMID:11168809; 2 more
- Foxp2 (forkhead box P2): Foxp2<tm1Bux>/Foxp2<tm1Bux> PMID:17428829
- Fut8 (fucosyltransferase 8): Fut8<tm1Nta>/Fut8<tm1Nta> PMID:16236725
- Grin1 (glutamate receptor, ionotropic, NMDA1 (zeta 1)): Grin1<tm1Cur>/Grin1<tm1Cur> PMID:8060614
- Hck (Hck proto-oncogene, Src family tyrosine kinase): Hck<tm1Ern>/Hck<tm1Ern> PMID:12208875
- Hoxa5 (homeobox A5): Hoxa5<tm1Rob>/Hoxa5<tm1Rob> PMID:17003488
- Hps1 (HPS1, biogenesis of lysosomal organelles complex 3 subunit 1): Hps1<ep>/Hps1<ep> PMID:15743322
- Hs6st1 (heparan sulfate 6-O-sulfotransferase 1): Hs6st1<tm1.1Wvc>/Hs6st1<tm1.1Wvc> PMID:18196599
- Itgb6 (integrin beta 6): Itgb6<tm1Des>/Itgb6<tm1Des> PMID:12634787
- Loxl1 (lysyl oxidase-like 1): Loxl1<tm1Tili>/Loxl1<tm1Tili> PMID:14745449
- Lrp2 (low density lipoprotein receptor-related protein 2): Lrp2<tm1Her>/Lrp2<tm1Her> PMID:8710893
- Ltbp4 (latent transforming growth factor beta binding protein 4): Ltbp4<Gt(U3Cre)1Vmel>/Ltbp4<Gt(U3Cre)1Vmel> PMID:12208849
- Lyst (lysosomal trafficking regulator): Lyst<bg>/Lyst<bg> PMID:15743322
- Mmp14 (matrix metallopeptidase 14 (membrane-inserted)): Mmp14<tm1Hbh>/Mmp14<tm1Hbh> PMID:15739229; Mmp14<tm1Ktry>/Mmp14<tm1Ktry> PMID:15572153
- Msn (moesin): Msn<tm1Sts>/Y PMID:18658275
- Mus81 (MUS81 structure-specific endonuclease subunit): Mus81<tm1Esse>/Mus81<+> PMID:25255451; Mus81<tm1Esse>/Mus81<tm1Esse> PMID:25255451
- Neurod1 (neurogenic differentiation 1): Neurod1<tm1Mjts>/Neurod1<tm1Mjts> PMID:18339630
- Npas3 (neuronal PAS domain protein 3): Npas3<tm1Mesu>/Npas3<tm1Mesu> PMID:19581591; Npas3<tm1Mesu>/Npas3<+> PMID:19581591
- Pald1 (phosphatase domain containing, paladin 1): Pald1<tm1Vlcg>/Pald1<tm1Vlcg> PMID:29133847; Pald1<tm1Vlcg>/Pald1<+> PMID:29133847
- Rassf9 (Ras association (RalGDS/AF-6) domain family (N-terminal) member 9): Rassf9<Tg(PDLIM7*)2Cml>/Rassf9<Tg(PDLIM7*)2Cml> PMID:21445300
- Serpina1: Serpina1<em#Chmu>/Serpina1<em#Chmu> PMID:29453277
- Sftpc (surfactant associated protein C): Sftpc<tm1Swg>/Sftpc<tm1Swg> PMID:12519727
- Sftpd (surfactant associated protein D): Sftpd<tm1Haw>/Sftpd<tm1Haw> PMID:15310555; Sftpd<tm1Jhf>/Sftpd<tm1Jhf> PMID:10801980
- Slc35c1 (solute carrier family 35, member C1): Slc35c1<tm1Cknr>/Slc35c1<tm1Cknr> PMID:17276979
- Smpd3 (sphingomyelin phosphodiesterase 3, neutral): Smpd3<fro>/Smpd3<fro> PMID:22945695
- Timp3 (tissue inhibitor of metalloproteinase 3): Timp3<tm1Rkho>/Timp3<tm1Rkho> PMID:11560951; Timp3<tm1Rkho>/Timp3<tm1Rkho> PMID:19128402
- Tmtc3 (transmembrane and tetratricopeptide repeat containing 3): Tmtc3<Gt(JST185)Byg>/Tmtc3<Gt(JST185)Byg> PMID:21956870
- Wwtr1 (WW domain containing transcription regulator 1): Wwtr1<tm1Benj>/Wwtr1<tm1Benj> PMID:17636028; Wwtr1<tm1Hku>/Wwtr1<tm1Hku> PMID:18172001; Wwtr1<tm1Benj>/Wwtr1<tm1Benj>

Phenotype: overexpanded pulmonary alveolus
expanded volume of one or more of the saclike terminal dilations of the respiratory bronchioles, alveolar ducts and alveolar sacs across which gas exchance occurs between alveolar air and the pulmonary capillaries
Identifier: MP:0001183
Synonyms: overexpanded pulmonary alveoli; overexpanded respiratory alveoli; overexpanded respiratory alveolus
Parent terms: is a abnormal pulmonary alveolus morphology
